BH4-deficient hyperphenylalaninemia C
Rattus norvegicus, Rat Genome Database disease ontology annotations

A tetrahydrobiopterin (BH4)-deficient hyperphenylalaninemia that is characterized by hyperphenylalaninemia, depletion of the neurotransmitters dopamine and serotonin, and progressive cognitive and motor deficits and that has material basis in homozygous or compound heterozygous mutation in the QDPR gene, which encodes an enzyme involved in the salvage pathway for BH4, on chromosome 4p15.

Identifier: DOID:0081130
Synonyms: DHPR DEFICIENCY; DIHYDROPTERIDINE REDUCTASE DEFICIENCY; Dihydropteridine Reductase Deficiency Disease; HPABH4C; HYPERPHENYLALANINEMIA, TETRAHYDROBIOPTERIN-DEFICIENT, DUE TO DHPR DEFICIENCY; QDPR DEFICIENCY
Parent terms: is a autosomal recessive disease; is a tetrahydrobiopterin (BH4)-deficient hyperphenylalaninemia; is a phenylketonuria
Evidence codes: ISO sequence orthology

Genes annotated directly (1):
- Qdpr (quinoid dihydropteridine reductase): ISO from OMIM; ISO from ClinVar PMID:10408783
